Organism: Mus musculus
Source: miEAA, GO Annotations indirect mature

microRNAs (3):
- mmu-miR-124-3p
- mmu-miR-30e-5p
- mmu-miR-19b-3p

microRNA set: negative regulation of actin filament severing (GO:1903919)
